# GOCC_FC_EPSILON_RECEPTOR_I_COMPLEX

Organism: Mus musculus
Source: MSigDB 2026.2.Mm, GO cellular component

Fc-epsilon receptor I complex

Members (7):
- Pira2 (paired-Ig-like receptor A2)
- Ms4a2 (membrane-spanning 4-domains, subfamily A, member 2)
- Pirb (paired Ig-like receptor B)
- Lilra6 (leukocyte immunoglobulin-like receptor, subfamily A (with TM domain), member 6)
- Fcer1g (Fc receptor, IgE, high affinity I, gamma polypeptide)
- Pira13 (paired-Ig-like receptor A13)
- Pira12 (paired-Ig-like receptor A12)

Exact source: GO:0032998
